# 1-acylglycerophosphoethanolamine O-acyltransferases (LPEAT)

Organism: Homo sapiens
Source: HGNC gene groups

References: PMID:32204912, PMID:27048541, PMID:39970228, PMID:36241646.

Members (2):
- LPCAT4 (lysophosphatidylcholine acyltransferase 4)
- MBOAT1 (membrane bound glycerophospholipid O-acyltransferase 1)

Identifier: HGNC group 3425
